Increased Fear-Related Response MP:0003459
Mus musculus, Enrichr library MGI Mammalian Phenotype Level 4 2024

Set type: genes associated with a phenotype
Resource: http://www.informatics.jax.org/

Genes (15):
- Mecp2 (methyl CpG binding protein 2)
- Fyn (Fyn proto-oncogene, Src family tyrosine kinase)
- Agtr2 (angiotensin II receptor, type 2)
- Ifng (interferon gamma)
- St3gal4 (ST3 beta-galactoside alpha-2,3-sialyltransferase 4)
- Abca2 (ATP-binding cassette, sub-family A member 2)
- Arid1b (AT-rich interaction domain 1B)
- Atp1a2 (ATPase, Na+/K+ transporting, alpha 2 polypeptide)
- Maoa (monoamine oxidase A)
- Slitrk1 (SLIT and NTRK-like family, member 1)
- Il6 (interleukin 6)
- Shank3 (SH3 and multiple ankyrin repeat domains 3)
- Trpc5 (transient receptor potential cation channel, subfamily C, member 5)
- Tlr3 (toll-like receptor 3)
- Lypd1 (Ly6/Plaur domain containing 1)
